# serotonergic neuron axon guidance

Organism: Macaca mulatta
Source: Gene Ontology annotations
Aspect: biological process
Evidence codes: IEA electronic annotation

The chemotaxis process that directs the migration of an axon growth cone of a serotonergic neuron to a specific target site in response to a combination of attractive and repulsive cues.

Genes annotated directly (2):
- FZD3 (frizzled class receptor 3): involved in, IEA
- VANGL2 (VANGL planar cell polarity protein 2): involved in, IEA

Further genes annotated to more specific terms (1):
- WNT5A (Wnt family member 5A)

Identifier: GO:0036515
Synonyms: 5-HT axon guidance; serotonergic axon guidance
Parent terms: is a axon guidance
Child terms with annotated genes: chemoattraction of serotonergic neuron axon (1)
